# positive regulation of protein kinase activity (GO:0045860)

Organism: Danio rerio
Source: FishEnrichr library GO Biological Process 2018
Set type: genes annotated to a Gene Ontology biological process

Genes (51):
adcyap1a, adcyap1b, atg13, map2k1, map2k4a, map2k4b, map2k5, map2k6, map2k7, map3k1, map3k2, map3k22, map3k3, map3k4, map4k2, map4k3a, map4k3b, map4k4, map4k5, map4k6, mink1, mrnip, nek12, nek4, oxsr1a,
oxsr1b, pak1, pak4, rptor, sbk3, si:ch211-171h4, si:dkey-81j8, si:dkey-8e10, slka, slkb, stk10, stk24a, stk24b, stk25a, stk25b, stk26, stk3, strada, stradb, taok1a, taok1b, taok2a, taok2b, taok3a, unc119a1,
unc119b
